Organism: Homo sapiens
Source: miEAA, miRPathDB KEGG mature

microRNAs (24):
hsa-miR-125b-5p, hsa-miR-126-3p, hsa-miR-1268a, hsa-miR-1268b, hsa-miR-143-3p, hsa-miR-148b-3p, hsa-miR-152-3p, hsa-miR-200b-3p, hsa-miR-200c-3p, hsa-miR-2117, hsa-miR-29a-3p, hsa-miR-29b-3p, hsa-miR-329-3p, hsa-miR-376c-3p, hsa-miR-429, hsa-miR-433-3p, hsa-miR-4746-3p, hsa-miR-4999-5p, hsa-miR-5003-5p, hsa-miR-550a-3p, hsa-miR-585-3p, hsa-miR-7-5p, hsa-miR-9-3p, hsa-miR-941

microRNA set: Aldosterone-regulated sodium reabsorption
